Organism: Danio rerio
Source: FishEnrichr library GO Biological Process 2018
Set type: genes annotated to a Gene Ontology biological process

Genes (10):
- dnm1a (dynamin 1a)
- dnm1b (dynamin 1b)
- dnm2a (dynamin 2a)
- dnm3a (dynamin 3a)
- fis1 (fission, mitochondrial 1)
- pex1 (peroxisomal biogenesis factor 1)
- pex11a (peroxisomal biogenesis factor 11 alpha)
- pex11b (peroxisomal biogenesis factor 11 beta)
- pex16 (peroxisomal biogenesis factor 16)
- pex6 (peroxisomal biogenesis factor 6)

Set: peroxisome organization (GO:0007031)
